Disease: fetal akinesia deformation sequence syndrome 4
Species: Xenopus laevis
Database: Alliance of Genome Resources disease annotations
Description: A fetal akinesia deformation sequence that has material basis in homozygous or compound heterozygous mutation in the NUP88 gene on chromosome 17p13.2.
Identifier: DOID:0111379
Synonyms: FADS4; fetal akinesia deformation sequence 4; NUP88-RELATED CONDITION
Parent terms: is a autosomal recessive disease; is a fetal akinesia deformation sequence syndrome
Evidence codes: IEA electronic annotation

Associated genes (2):
- nup88.L (nucleoporin 88kDa L homeolog): implicated via orthology, IEA based on NUP88 (Hsa)
- nup88.S (nucleoporin 88kDa S homeolog): implicated via orthology, IEA based on NUP88 (Hsa)
